# YOD1

Organism: Homo sapiens
Source: miEAA, miRTarBase mature

microRNAs (199):
hsa-let-7a-5p, hsa-let-7b-5p, hsa-let-7c-5p, hsa-let-7d-5p, hsa-let-7e-5p, hsa-let-7f-5p, hsa-let-7g-5p, hsa-let-7i-5p, hsa-miR-106a-5p, hsa-miR-106b-5p, hsa-miR-10a-5p, hsa-miR-1193, hsa-miR-1237-3p, hsa-miR-1255b-2-3p, hsa-miR-125a-5p, hsa-miR-125b-5p, hsa-miR-127-5p, hsa-miR-1271-3p, hsa-miR-1273h-3p, hsa-miR-1283, hsa-miR-1294, hsa-miR-1298-3p, hsa-miR-1299, hsa-miR-1303, hsa-miR-1323,
hsa-miR-140-5p, hsa-miR-142-3p, hsa-miR-144-3p, hsa-miR-17-5p, hsa-miR-181a-2-3p, hsa-miR-181a-5p, hsa-miR-196a-5p, hsa-miR-196b-5p, hsa-miR-197-3p, hsa-miR-200c-5p, hsa-miR-202-3p, hsa-miR-203b-5p, hsa-miR-20a-5p, hsa-miR-20b-5p, hsa-miR-21-5p, hsa-miR-2115-3p, hsa-miR-218-2-3p, hsa-miR-221-3p, hsa-miR-221-5p, hsa-miR-2392, hsa-miR-24-3p, hsa-miR-26b-5p, hsa-miR-298, hsa-miR-302a-3p, hsa-miR-302b-3p,
hsa-miR-302c-3p, hsa-miR-302d-3p, hsa-miR-302e, hsa-miR-30b-5p, hsa-miR-3116, hsa-miR-3120-3p, hsa-miR-3126-3p, hsa-miR-3145-3p, hsa-miR-3156-5p, hsa-miR-3160-5p, hsa-miR-320a-3p, hsa-miR-320b, hsa-miR-320c, hsa-miR-320d, hsa-miR-324-5p, hsa-miR-34a-5p, hsa-miR-3606-5p, hsa-miR-361-5p, hsa-miR-3614-3p, hsa-miR-3658, hsa-miR-3678-3p, hsa-miR-369-3p, hsa-miR-3691-3p, hsa-miR-3692-5p, hsa-miR-372-3p,
hsa-miR-373-3p, hsa-miR-374a-5p, hsa-miR-374b-5p, hsa-miR-374c-5p, hsa-miR-378j, hsa-miR-383-5p, hsa-miR-3927-3p, hsa-miR-3928-5p, hsa-miR-3973, hsa-miR-412-3p, hsa-miR-4263, hsa-miR-4310, hsa-miR-4312, hsa-miR-4316, hsa-miR-4319, hsa-miR-4429, hsa-miR-4455, hsa-miR-4458, hsa-miR-4460, hsa-miR-449c-3p, hsa-miR-4500, hsa-miR-4650-3p, hsa-miR-4659a-3p, hsa-miR-4659b-3p, hsa-miR-4680-3p,
hsa-miR-4711-3p, hsa-miR-4727-3p, hsa-miR-4728-3p, hsa-miR-4731-5p, hsa-miR-4732-3p, hsa-miR-4735-5p, hsa-miR-4760-5p, hsa-miR-4764-5p, hsa-miR-4772-5p, hsa-miR-4782-5p, hsa-miR-498-5p, hsa-miR-513b-3p, hsa-miR-516b-5p, hsa-miR-519d-3p, hsa-miR-520a-3p, hsa-miR-520b-3p, hsa-miR-520c-3p, hsa-miR-520d-3p, hsa-miR-520e-3p, hsa-miR-520f-3p, hsa-miR-520g-3p, hsa-miR-520h, hsa-miR-526b-3p, hsa-miR-548a-5p, hsa-miR-548ab,
hsa-miR-548ad-5p, hsa-miR-548ae-5p, hsa-miR-548ak, hsa-miR-548am-5p, hsa-miR-548ap-5p, hsa-miR-548aq-5p, hsa-miR-548ar-5p, hsa-miR-548as-5p, hsa-miR-548au-5p, hsa-miR-548av-5p, hsa-miR-548ay-5p, hsa-miR-548b-5p, hsa-miR-548bb-5p, hsa-miR-548c-5p, hsa-miR-548d-5p, hsa-miR-548h-5p, hsa-miR-548i, hsa-miR-548j-5p, hsa-miR-548k, hsa-miR-548l, hsa-miR-548o-3p, hsa-miR-548o-5p, hsa-miR-548w, hsa-miR-548y, hsa-miR-550a-3-5p,
hsa-miR-550a-3p, hsa-miR-550a-5p, hsa-miR-550b-2-5p, hsa-miR-551b-5p, hsa-miR-5582-3p, hsa-miR-5589-5p, hsa-miR-559, hsa-miR-5692b, hsa-miR-5692c, hsa-miR-5706, hsa-miR-576-5p, hsa-miR-583, hsa-miR-6073, hsa-miR-6077, hsa-miR-6128, hsa-miR-643, hsa-miR-6507-3p, hsa-miR-6516-5p, hsa-miR-655-3p, hsa-miR-661, hsa-miR-670-5p, hsa-miR-6718-5p, hsa-miR-6733-3p, hsa-miR-6741-5p, hsa-miR-6754-3p,
hsa-miR-676-5p, hsa-miR-6776-5p, hsa-miR-6804-5p, hsa-miR-6806-3p, hsa-miR-6818-5p, hsa-miR-6831-5p, hsa-miR-6839-5p, hsa-miR-6866-5p, hsa-miR-6875-3p, hsa-miR-6882-5p, hsa-miR-7-5p, hsa-miR-7157-5p, hsa-miR-7161-3p, hsa-miR-8054, hsa-miR-8061, hsa-miR-8069, hsa-miR-8073, hsa-miR-8086, hsa-miR-875-3p, hsa-miR-877-5p, hsa-miR-888-5p, hsa-miR-9-3p, hsa-miR-93-5p, hsa-miR-98-5p
